# BNIP2

Organism: Homo sapiens
Source: miEAA, NPInter mature

microRNAs (127):
- hsa-miR-106a-3p
- hsa-miR-106b-3p
- hsa-miR-1197
- hsa-miR-124-3p
- hsa-miR-1266-5p
- hsa-miR-1272
- hsa-miR-1298-5p
- hsa-miR-130a-3p
- hsa-miR-132-3p
- hsa-miR-1322
- hsa-miR-134-5p
- hsa-miR-135b-5p
- hsa-miR-136-3p
- hsa-miR-142-3p
- hsa-miR-148a-3p
- hsa-miR-148b-3p
- hsa-miR-154-3p
- hsa-miR-15b-5p
- hsa-miR-16-1-3p
- hsa-miR-17-3p
- hsa-miR-181b-3p
- hsa-miR-182-3p
- hsa-miR-1827
- hsa-miR-188-3p
- hsa-miR-18a-3p
- hsa-miR-18b-5p
- hsa-miR-190a-5p
- hsa-miR-190b-5p
- hsa-miR-195-3p
- hsa-miR-204-3p
- hsa-miR-204-5p
- hsa-miR-208a-3p
- hsa-miR-208b-3p
- hsa-miR-20a-3p
- hsa-miR-20b-3p
- hsa-miR-21-3p
- hsa-miR-211-3p
- hsa-miR-211-5p
- hsa-miR-212-5p
- hsa-miR-218-1-3p
- hsa-miR-224-5p
- hsa-miR-23a-3p
- hsa-miR-23b-3p
- hsa-miR-23c
- hsa-miR-28-3p
- hsa-miR-299-3p
- hsa-miR-29a-3p
- hsa-miR-29b-2-5p
- hsa-miR-29c-3p
- hsa-miR-300
- hsa-miR-301a-3p
- hsa-miR-302d-3p
- hsa-miR-3149
- hsa-miR-3168
- hsa-miR-3190-5p
- hsa-miR-323a-3p
- hsa-miR-331-3p
- hsa-miR-335-3p
- hsa-miR-338-3p
- hsa-miR-339-5p
- hsa-miR-33a-3p
- hsa-miR-33b-3p
- hsa-miR-340-3p
- hsa-miR-340-5p
- hsa-miR-369-3p
- hsa-miR-374a-3p
- hsa-miR-374b-3p
- hsa-miR-374c-5p
- hsa-miR-376c-3p
- hsa-miR-378a-5p
- hsa-miR-378c
- hsa-miR-378d
- hsa-miR-378f
- hsa-miR-378h
- hsa-miR-378i
- hsa-miR-379-3p
- hsa-miR-381-3p
- hsa-miR-382-3p
- hsa-miR-382-5p
- hsa-miR-409-5p
- hsa-miR-410-3p
- hsa-miR-424-5p
- hsa-miR-4262
- hsa-miR-4269
- hsa-miR-4308
- hsa-miR-431-5p
- hsa-miR-452-3p
- hsa-miR-454-3p
- hsa-miR-4676-3p
- hsa-miR-4735-5p
- hsa-miR-494-3p
- hsa-miR-495-3p
- hsa-miR-497-3p
- hsa-miR-499a-3p
- hsa-miR-503-3p
- hsa-miR-505-3p
- hsa-miR-506-3p
- hsa-miR-510-5p
- hsa-miR-512-3p
- hsa-miR-518a-3p
- hsa-miR-518b
- hsa-miR-518c-3p
- hsa-miR-518d-3p
- hsa-miR-518f-3p
- hsa-miR-519d-3p
- hsa-miR-526b-3p
- hsa-miR-542-3p
- hsa-miR-548m
- hsa-miR-5590-3p
- hsa-miR-561-3p
- hsa-miR-5688
- hsa-miR-573
- hsa-miR-582-3p
- hsa-miR-590-3p
- hsa-miR-607
- hsa-miR-650
- hsa-miR-655-3p
- hsa-miR-665
- hsa-miR-6835-3p
- hsa-miR-758-3p
- hsa-miR-877-3p
- hsa-miR-892c-3p
- hsa-miR-9-3p
- hsa-miR-9-5p
- hsa-miR-921
- hsa-miR-93-3p
- hsa-miR-939-5p
